# T cell lineage commitment

Organism: Rattus norvegicus
Source: Gene Ontology annotations
Aspect: biological process
Evidence codes: IEA electronic annotation; ISO sequence orthology

The process in which a lymphoid progenitor cell becomes committed to becoming any type of T cell.

Genes annotated directly (1):
- Foxn1 (forkhead box N1): involved in, IEA; ISO

Genes annotated directly: acts upstream of or within, ISO (5):
- Rag2 (recombination activating 2)
- Bcl2 (BCL2, apoptosis regulator)
- Il7 (interleukin 7)
- Tp53 (tumor protein p53)
- Prkdc (protein kinase, DNA-activated, catalytic subunit)

Further genes annotated to more specific terms (21):
Batf, Braf, Ctsl, Cyld, Il4, Il6, Il6r, Irf4, Kctd9, Ly9, Mtor, Otud5, Rhoa, Scart1, Shh, Slamf6, Spn, Stat3, Stat6, Tbx21, Tox

Identifier: GO:0002360
Synonyms: T lymphocyte lineage commitment; T-cell lineage commitment; T-lymphocyte lineage commitment
Parent terms: is a cell fate commitment; part of T cell differentiation
Child terms with annotated genes: alpha-beta T cell lineage commitment (18); gamma-delta T cell lineage commitment (1); CD4-positive or CD8-positive, alpha-beta T cell lineage commitment (19)
